Organism: Homo sapiens
Source: Enrichr library GeDiPNet 2023
Set type: genes associated with a disease
Resource: http://gedipnet.bicnirrh.res.in/

Genes (37):
MRPS7, MT-ND6, MT-CO3, GLI3, PEX6, PEX2, TCTN3, CLEC16A, MT-ND1, PEX16, PEX13, MT-CO1, PEX14, HSD17B4, PEX19, MT-TW, MT-TS2, VANGL2, MT-TS1, PEX1, AIRE, PEX11B, PEX26, MT-TQ, MT-TF,
PEX12, CIITA, MT-TL1, MT-CO2, MT-TH, PEX5, PEX10, ABCD1, PEX3, MTHFR, MT-ND4, MT-ND5

Set: Addison`s Disease
